# QKI

Organism: Homo sapiens
Source: miEAA, miRTarBase mature

microRNAs (89):
- hsa-miR-1909-5p
- hsa-miR-6776-3p
- hsa-miR-222-3p
- hsa-miR-190a-3p
- hsa-miR-17-5p
- hsa-miR-5689
- hsa-miR-301b-3p
- hsa-miR-548aj-5p
- hsa-miR-548aw
- hsa-miR-3161
- hsa-miR-6727-3p
- hsa-miR-199a-3p
- hsa-miR-141-3p
- hsa-miR-130a-3p
- hsa-miR-3910
- hsa-let-7d-3p
- hsa-miR-29a-3p
- hsa-miR-7113-3p
- hsa-miR-5002-3p
- hsa-miR-4420
- hsa-miR-19a-3p
- hsa-miR-548g-5p
- hsa-miR-369-3p
- hsa-miR-100-5p
- hsa-miR-4722-3p
- hsa-miR-1277-5p
- hsa-let-7c-5p
- hsa-miR-4769-3p
- hsa-miR-6747-3p
- hsa-miR-301a-3p
- hsa-miR-106a-5p
- hsa-miR-4282
- hsa-miR-200a-3p
- hsa-miR-200b-3p
- hsa-miR-181b-2-3p
- hsa-miR-548x-5p
- hsa-miR-4731-3p
- hsa-miR-3714
- hsa-let-7b-5p
- hsa-miR-4287
- hsa-miR-548az-5p
- hsa-miR-331-3p
- hsa-miR-124-3p
- hsa-miR-302a-5p
- hsa-miR-20b-5p
- hsa-miR-6817-5p
- hsa-miR-181b-3p
- hsa-miR-4685-3p
- hsa-miR-526b-3p
- hsa-miR-4469
- hsa-miR-208a-3p
- hsa-miR-199b-3p
- hsa-miR-548t-5p
- hsa-miR-4668-3p
- hsa-miR-224-5p
- hsa-miR-19b-3p
- hsa-miR-6867-3p
- hsa-miR-130b-3p
- hsa-miR-519b-3p
- hsa-miR-214-3p
- hsa-miR-1468-3p
- hsa-miR-519a-3p
- hsa-miR-5011-5p
- hsa-miR-519d-3p
- hsa-miR-340-5p
- hsa-miR-3684
- hsa-miR-200c-3p
- hsa-miR-3666
- hsa-miR-652-3p
- hsa-miR-148a-3p
- hsa-miR-4295
- hsa-miR-454-3p
- hsa-miR-3692-3p
- hsa-miR-208b-3p
- hsa-miR-519c-3p
- hsa-miR-106b-5p
- hsa-miR-429
- hsa-miR-20a-5p
- hsa-miR-93-5p
- hsa-miR-455-5p
- hsa-miR-8084
- hsa-miR-425-5p
- hsa-miR-4801
- hsa-let-7a-5p
- hsa-miR-6083
- hsa-miR-1264
- hsa-miR-548f-5p
- hsa-miR-5582-5p
- hsa-miR-3129-5p
